USP51 (Homo sapiens): relations recorded in curated interaction databases

USP51 interacts with AHNAK2 (BioGRID) [PMID 33961781]; ATXN7 (BioGRID) [PMID 24981860]; ATXN7L2 (BioGRID) [PMID 24981860]; ATXN7L3 (IntAct/BioGRID) [PMID 24981860, 33961781]; C1QBP (BioGRID) [PMID 33961781]; CD2AP (BioGRID) [PMID 33961781]; CDK4 (BioGRID) [PMID 32296027]; CDK6 (BioGRID) [PMID 32296027]; DGCR8 (BioGRID) [PMID 34188037]; ENY2 (BioGRID) [PMID 24981860, 33961781]; FAT4 (BioGRID) [PMID 31217854]; GSTA1 (BioGRID) [PMID 33961781]; H1-3 (BioGRID) [PMID 33961781]; H2AC20 (BioGRID) [PMID 27083998]; H2AC4 (BioGRID) [PMID 30192049]; H2AC8 (BioGRID) [PMID 30192049]; H2BC3 (BioGRID) [PMID 30192049]; JMY (BioGRID) [PMID 33961781]; KAT2B (BioGRID) [PMID 24981860]; LBR (BioGRID) [PMID 33961781]; MDM2 (BioGRID) [PMID 33961781]; PJA1 (BioGRID) [PMID 22626734]; PRMT2 (BioGRID) [PMID 33961781]; SGF29 (BioGRID) [PMID 24981860]; SH3KBP1 (BioGRID) [PMID 33961781].
USP51 interacts with SUPT20H (BioGRID) [PMID 24981860]; SUPT7L (BioGRID) [PMID 24981860]; TADA1 (BioGRID) [PMID 24981860]; TADA2B (BioGRID) [PMID 24981860]; TADA3 (BioGRID) [PMID 24981860]; TAF5L (BioGRID) [PMID 24981860]; TAF6L (BioGRID) [PMID 24981860]; TAF9B (BioGRID) [PMID 24981860]; USP15 (BioGRID) [PMID 22626734]; USP21 (BioGRID) [PMID 22626734]; USP22 (BioGRID) [PMID 24981860]; USP27X (BioGRID) [PMID 24981860, 33961781]; USP28 (BioGRID) [PMID 22626734]; ZEB1 (BioGRID) [PMID 29119051, 32296027, 32468048].